Organism: Homo sapiens
Source: DSigDB
Evidence: text mining of abstracts

Genes named with it (52):
- ACKR5 (atypical chemokine receptor 5): PMID 23039070, 21454544, 23044079, 23518681, 23910993, 23910993
- AGPAT1 (1-acylglycerol-3-phosphate O-acyltransferase 1): PMID 23075452, 22128138, 21757842, 23208369, 23208369, 25090090
- AK5 (adenylate kinase 5): PMID 23291888, 21984677, 24556632, 20061501, 20118290, 23475346
- ARHGAP9 (Rho GTPase activating protein 9): PMID 20935087, 22888186, 23264507, 22904227, 24614848, 24385367
- ASPA (aspartoacylase): PMID 20136727, 23064152, 22302984, 20574160, 24466199, 20724821
- ATG12 (autophagy related 12): PMID 22024756, 24413923, 24485455, 20136727, 23064152, 20574160
- ATG3 (autophagy related 3): PMID 24931121, 22350910, 20615880, 24413923, 23112293, 23503366
- ATG4C (autophagy related 4C cysteine peptidase): PMID 24735444, 24735444, 21177865, 21177865, 22302004, 20724821
- ATP1B1 (ATPase Na+/K+ transporting subunit beta 1): PMID 22192830, 24821794, 23269685, 23903016, 20176132, 24390546
- ATP8A2 (ATPase phospholipid transporting 8A2): PMID 21684309, 23763831, 21454556, 24413176, 24413176, 24337569
- BBS9 (Bardet-Biedl syndrome 9): PMID 23178724, 24566829, 21104442, 19767361, 23087167, 23041642
- C12orf57 (chromosome 12 open reading frame 57): PMID 22798646, 19783615, 23064351, 23178725, 23334880, 22685102
- CFB (complement factor B): PMID 21551331, 24108325, 23378113, 24591424, 23811135, 24048869
- CSN2 (casein beta): PMID 24425823, 21841007, 19661498, 24437721, 23543499, 21257691
- CYCS (cytochrome c, somatic): PMID 20815768, 20939518, 21800898, 23564075, 23773455, 20092032
- CYP2C8 (cytochrome P450 family 2 subfamily C member 8): PMID 20536004, 19857456, 23193974, 23193974, 23193974, 23193974
- CYTL1 (cytokine like 1): PMID 23087167, 23148095, 24711589, 24363296, 24599897, 24065773
- F3 (coagulation factor III, tissue factor): PMID 22543977, 21859710, 21902184, 21673107, 21673107
- F9 (coagulation factor IX): PMID 19903695, 21859710, 20061396, 21640203, 21673107, 23883581
- FBXL15 (F-box and leucine rich repeat protein 15): PMID 24146988, 24146988, 22984266, 22984266, 24429285, 20132453
- GABARAPL2 (GABA type A receptor associated protein like 2): PMID 22622160, 22325599, 20382112, 20418806, 20418806, 24391008
- HBB (hemoglobin subunit beta): PMID 22116278, 24586467, 19837413, 24374916, 19843291, 21386858
- HPD (4-hydroxyphenylpyruvate dioxygenase): PMID 22302738, 21738474, 23378112, 21454708, 22433850, 23045528
- IL6 (interleukin 6): PMID 23250583, 23942208, 20421642, 21854591, 23518681
- INS (insulin): PMID 21211954, 23039070, 21386858, 23328586, 22921629, 24834723
- LGALS13 (galectin 13): PMID 22798650, 22843720, 22634701, 24425815, 24510977, 23710058
- LINC01194 (long independently transcribed non-coding RNA 1194): PMID 24829130, 21484528, 23494579, 24365785, 22764088
- LPCAT4 (lysophosphatidylcholine acyltransferase 4): PMID 21968070, 21968070, 23208369, 25090090, 20705908
- MADD (MAP kinase activating death domain): PMID 21769692, 21958070, 22095799, 21292027, 20452975, 24488484
- MAP1LC3A (microtubule associated protein 1 light chain 3 alpha): PMID 21441228, 24931121, 20615880, 24413923, 20700714, 22302984
- MAP1LC3B (microtubule associated protein 1 light chain 3 beta): PMID 24735444, 22249245, 22249245, 22302004, 20724821, 20724821
- MCCC2 (methylcrotonyl-CoA carboxylase subunit 2): PMID 24682704, 22199212, 22763811, 23180372, 24449787, 23334882
- NAPEPLD (N-acyl phosphatidylethanolamine phospholipase D): PMID 21306442, 20722027, 24018423, 20736084, 22825852
- NUP62 (nucleoporin 62): PMID 20615880, 20700714, 20061800, 24179615, 24291895
- OPTN (optineurin): PMID 20536004, 19850005, 21443937, 22097922, 23064152, 23483956
- PCYT2 (phosphate cytidylyltransferase 2, ethanolamine): PMID 22339418, 24142790, 20427062, 24703999, 24519946, 23354482
- PHETA1 (PH domain containing endocytic trafficking adaptor 1): PMID 21704605, 23552891, 20727345, 23505042, 23773455, 22427443
- PLA2G1B (phospholipase A2 group IB): PMID 22426725, 21855891, 21855891, 24125661, 22954769, 24120965
- PLA2G4A (phospholipase A2 group IVA): PMID 24125661, 22642156, 24279474, 23395327, 23773455, 20974857
- PLAAT1 (phospholipase A and acyltransferase 1): PMID 21284884, 23763831, 24477786, 21074554, 22825852, 22825852
- POLD4 (DNA polymerase delta 4, accessory subunit): PMID 23912720, 24753818, 23883581, 20974857, 21152327
- PR@: PMID 21851312, 22199212, 22611196, 24052630, 21257691, 24699066
- PRDX2 (peroxiredoxin 2): PMID 22895101, 22315653, 21252263, 22586108, 22899083, 19891956
- PSD2 (pleckstrin and Sec7 domain containing 2): PMID 20132453, 22057268, 24366873, 23743710, 20044027, 20016005
- RHO (rhodopsin): PMID 22735453, 23178694, 23603319, 23603319, 19666736, 19666736
- SCD (stearoyl-CoA desaturase): PMID 23787165, 24189258, 21211954, 21992175, 21992175, 21757842
- SLC25A1 (solute carrier family 25 member 1): PMID 23872271, 22079326, 24802409, 24142790, 20427062, 22095799
- SLC25A21 (solute carrier family 25 member 21): PMID 22199208, 22427443, 22003041, 22904220, 22081718, 20656812
- SLC7A1 (solute carrier family 7 member 1): PMID 21257696, 19717580, 22140162, 22105533, 22647459, 20116192
- SMPD1 (sphingomyelin phosphodiesterase 1): PMID 21252263, 19891956, 23253877, 20177737, 20727345, 20395294
- TMEM259 (transmembrane protein 259): PMID 22345137, 23340665, 22421918, 24037482, 23907218
- TRAPPC9 (trafficking protein particle complex subunit 9): PMID 20484833, 22120618, 24959330, 20574160, 21380793, 23018852

Compound: 20255-95-2
